GO term: activin receptor activity
Species: Drosophila melanogaster
Database: Gene Ontology annotations
Description: Combining with activin and transmitting the signal from one side of the membrane to the other to initiate a change in cell activity. Activin is one of two gonadal glycoproteins related to transforming growth factor beta.
Identifier: GO:0017002
Synonyms: activin-activated receptor activity
Parent terms: is a transmembrane receptor protein serine/threonine kinase activity
Child terms with annotated genes: activin receptor activity, type I (2); activin receptor activity, type II (2)
Aspect: molecular function
Evidence codes: IDA direct assay

Genes annotated directly (2):
- babo (baboon): enables, IDA (part of activin receptor signaling pathway; has input Actbeta) PMID:10320478
- put (punt): enables, IDA (part of activin receptor signaling pathway; has input Actbeta) PMID:10320478; IDA PMID:8415726

Further genes annotated to more specific terms (2):
wit tkv
